Organism: Homo sapiens
Source: Rat Genome Database disease ontology annotations
Evidence codes: IAGP association of genotype and phenotype

Genes annotated directly (1):
- TRNT1 (tRNA nucleotidyl transferase 1): IAGP from ClinVar; IAGP from OMIM; IAGP from ClinVar PMID:24033266; 4 more

Disease: sideroblastic anemia with B-cell immunodeficiency, periodic fevers, and developmental delay
A sideroblastic anemia characterized by onset of severe sideroblastic anemia in the neonatal period or infancy, has material basis in autosomal recessive inheritance of homozygous or compound heterozygous mutation in the TRNT1 gene on chromosome 3p26.
Identifier: DOID:0080209
Synonyms: SIFD
Parent terms: is a autosomal recessive disease; is a primary immunodeficiency disease; is a sideroblastic anemia; is a Fever; is a Developmental Disabilities
